Disease: Brugada syndrome 9
Species: Xenopus tropicalis
Database: Alliance of Genome Resources disease annotations
Description: A Brugada syndrome that has material basis in heterozygous mutation in the KCND3 gene on chromosome 1p13.
Identifier: DOID:0110226
Synonyms: BRGDA9
Parent terms: is a Brugada syndrome; is a autosomal dominant disease
Evidence codes: IEA electronic annotation

Associated genes (1):
- kcnd3 (potassium channel, voltage gated Shal related subfamily D, member 3): implicated via orthology, IEA based on KCND3 (Hsa)
